# int2V

Organism: Caenorhabditis elegans
Source: WormBase anatomy annotations

Intestinal cell

Genes expressed here (12):
- rpl-5 (Large ribosomal subunit protein uL18): WBPaper00005281
- F53H8.3 (Major facilitator superfamily (MFS) profile domain-containing protein): WBPaper00005281
- myrf-2 (Myelin regulatory factor homolog 2, N-terminal): WBPaper00040986
- cpr-1 (Gut-specific cysteine proteinase): WBPaper00003232
- cln-3.1 (Battenin): WBPaper00027030
- ges-1 (Gut esterase 1): WBPaper00040986
- R144.3 (C2H2-type domain-containing protein): WBPaper00040986
- odd-1 (Protein odd-skipped-related 1)
- nhr-79 (Nuclear hormone receptor family member nhr-79;Nuclear receptor domain-containing protein): WBPaper00005281
- elt-2 (Transcription factor elt-2): WBPaper00003129
- hcp-3 (Histone H3-like centromeric protein hcp-3): uncertain, WBPaper00005281
- srh-2 (G protein-coupled receptor;Serpentine Receptor, class H): WBPaper00002197

Identifier: WBbt:0004358
Parent terms: is a intestinal cell
